Organism: Homo sapiens
Source: Probes & Drugs

Targets (17):
- ALOX12 (arachidonate 12-lipoxygenase, 12S type): biochemical pActivity 4.7
- FFP: biochemical pActivity 4.85
- GAA (alpha glucosidase): biochemical pActivity 4.55
- GLA (galactosidase alpha): biochemical pActivity 4.3
- HPGD (15-hydroxyprostaglandin dehydrogenase): biochemical pActivity 4.5
- KMT2A (lysine methyltransferase 2A): biochemical pActivity 4.8
- L3MBTL1 (L3MBTL histone methyl-lysine binding protein 1): biochemical pActivity 4.45
- MAPT (microtubule associated protein tau): biochemical pActivity 4.55
- MEN1 (menin 1): biochemical pActivity 4.8
- NFKB1 (nuclear factor kappa B subunit 1): biochemical pActivity 6.09
- NFKB2 (nuclear factor kappa B subunit 2): biochemical pActivity 6.09
- NPC1 (NPC intracellular cholesterol transporter 1): biochemical pActivity 5.45
- PTPN11 (protein tyrosine phosphatase non-receptor type 11): biochemical pActivity 5.55
- RAB9A (RAB9A, member RAS oncogene family): biochemical pActivity 5.75
- RELA (RELA proto-oncogene, NF-kB subunit): biochemical pActivity 6.09
- RORC (RAR related orphan receptor C): biochemical pActivity 6.15
- SMN1 (survival of motor neuron 1, telomeric): biochemical pActivity 6.0

Compound: PD231479
